Organism: Caenorhabditis elegans
Source: WormEnrichr library PPI Hubs BioGRID 2018
Set type: interaction partners of the named gene

Genes (9):
abu-1 abu-11 abu-15 C40A11.2 gip-1 gst-23 npr-10 pqn-54 pqn-71

Gene set: abu-8
